Organism: Homo sapiens
Source: Harmonizome dataset HPA Tissue Protein Expression Profiles (part 1 of 2)
Set type: tissue
Association: protein-tissue associations by differential expression of protein across tissues
Measurement: protein expression by immunohistochemistry

High expression (2934):
DEFB107A, CLK2, LHB, C5AR2, FLJ20712, FEM1B, MSH2, SIX6, F3, TTLL4, TENT5D, LOC100506403, SIN3A, DPPA5, PES1, ADAM23, MGAT4D, DIRAS3, NPRL3, ATAD1, LGR5, SLC35E2A, MAP1S, RHOD, FOXF1,
ZGLP1, TEKT3, SLC9B1, MAP3K5, BSX, C3AR1, KIF21A, BAMBI, NDUFAF5, ANKEF1, RNF38, LRTM3, MATCAP2, DNAJA4, TTC21A, ANKRD35, TEKT2, KAZN, CEP192, KIF13A, VPS13C, CCDC134, NRROS, TTC24, UBXN10,
TBX4, COL12A1, TOB1, GADL1, SH3PXD2B, TXNDC15, TMEM161A, ADAMTS12, MIA3, LIPE, PDZD4, PEX1, CDS1, UPF3A, DNMT3L, SKI, RPGR, HYCC2, TMEM218, ARAP1, ANKUB1, ZNF516, LEMD1, ZNF665, ZBTB48,
SPATA17, NECAP2, TMEM138, NUDT9, ABITRAM, CFAP126, ZHX1-C8orf76, C8orf76, EPS8L3, CLUH, LOC102723646, RPS3A, LZTFL1, CCDC97, RNF24, TNPO3, BTBD9, CDH11, PITPNM1, RUFY2, DMBX1, DESI1, RAB44, GPATCH2L, BHLHE40,
BPIFA1, POLR1F, ANGPTL2, LIPG, KLHL33, ZNF177, PHIP, ANAPC11, DUS4L, SAXO2, TRANK1, ZBTB8A, CEP78, CALHM4, UBXN11, PWP2, KICS2, TAF1D, ALOX15, UTRN, FXYD2, INPP4A, ENKD1, TNFRSF12A, UBR1,
CLEC16A, PMM2, GRAMD1B, SLC22A17, GRXCR1, FXYD3, CYP1A1, IFT25, CTDSP2, ZFP42, SLC47A2, PLEKHM3, ZNF586, RAPGEF4, POSTN, NKD2, DLEC1, BRD8, FASLG, SIGLEC11, SRSF5, WEE1, OPTN, MICU2, NPPC,
MRPS16, CETN2, JHY, ALDH3B1, USP40, PPP4R4, CHKA, TPPP2, FAM91A1, KDM5D, CFAP119, RAB26, ZSCAN32, EED, RFX8, LCN12, MARCHF7, KCNE4, GGT7, STK16, SPINK8, CYB5R5, TICAM2, TMED7-TICAM2, SLC66A1,
PFDN4, EPHA4, SASH1, FAM110D, PABPC1, TNFRSF11B, ANGPTL5, LRRC7, C3orf80, PHF24, DNAH3, SLC4A1, ARMC3, UPB1, MYRF, SLC9C2, TC2N, PRMT9, IL17RE, CABP7, NDRG4, VWA3B, ZNF709, SOWAHD, RBFA,
SUFU, TGM6, TMEM39A, MCPH1, AAMP, ZNF75A, NME3, DUSP1, LINS1, PIM1, NME8, ENTR1, RFX6, CASZ1, ABCC10, ANKRD42, ADGRG5, C8orf44, ELF3, DDX17, KCND3, RHOU, VDAC3, CEP295, CCNE2,
SMIM29, ZC4H2, MAPRE3, TFPI, DPYS, MALL, NOD2, KLHL4, HCFC1, BMI1, RNPEP, PIK3R5, TUBB2B, LRRFIP2, CFAP70, TEF, KATNAL1, UPRT, SHMT2, GPR143, HTT, SLC35D3, TEDC1, CD2BP2, ELF4,
MMP24, TMEM198, TBC1D30, PTMS, RRAD, OR5D16, PCDHB8, B4GALNT4, KIF4B, KIF4A, CD164, MFSD8, TUBB4A, FAM24A, FAM24B, ZNF366, ZNF234, PCDH19, TUBB6, TUBB3, ARL6, CD99L2, PLXNA2, ADRB2, NAA10,
CCNC, CDH26, ZNF425, CETN1, YJEFN3, LOC100128398, MS4A8, ACTL8, R3HDM2, DNAI7, DSPP, AGRP, ADCY6, IQUB, MNS1, TMEM231, OCEL1, BPTF, HSBP1, FEZ2, AADACL4, OPTC, RSPH9, ANGPTL6, UBR5,
C11orf65, ADM2, PELI1, PELI2, DYDC1, SPEF2, TCN1, CFAP161, PRMT6, CDHR3, BCL9, ZBTB17, NME2, TUBA3C, TUBA3E, TUBA3D, CDH12, CHRNA3, LCE6A, ZNF442, TEAD3, VPS33A, ADGRD1, MYOD1, RNPEPL1,
PRC1, GNRH1, LIAT1, TMEM63C, OR5A2, SYTL5, SLC39A13, POFUT3, NEK4, ZBTB1, IRX2, IQCB1, SMAD5, NCAN, MYEOV, CIT, MSH4, LCMT1, MANBAL, DNAL1, PHYHIPL, RFC1, DNAJC15, OSBPL10, MCUB,
FAM231A, TTC21B, LFNG, DNAH5, RBM18, CNGA2, HMGB3, PCM1, SNTN, BBS10, RPGRIP1, BCLAF3, DENND2C, SYBU, ETV6, SNRNP200, EOLA1, EOLA2, UFC1, NOC2L, C12orf75, RFX3, CFAP57, TCEAL9, ATP6V0D2,
TTLL7, SUGP2, FGFR2, PTER, IGLON5, ZBBX, PSG8, PSG9, PSG6, PSG4, PSG5, PSG3, PSG1, LRRC23, DYDC2, C1orf87, GPRASP2, ALDH3A1, ZNRF1, PRDX5, OR9K2, CYP4B1, EXOC6, SUMF1, GUK1,
DDX60L, ING5, SEMA3A, TAF1A, ARMC8, ACER1, DNTT, FOXN4, ADAP1, CEP44, CFAP45, RECQL4, SOX11, TIPARP, ATXN7, LDLRAP1, NUDT6, RXRG, LYPD2, TAS2R38, WDR93, CENPF, MC4R, ZNF781, CIB1,
CARD16, EPB41L2, NEK6, MYMK, MAPKAP1, MVP, SETX, ELF1, DRC9, RARB, SIGLEC6, NUDT4, IL3RA, SMN1, HMGA1, MPZL3, RSPH1, QTGAL, CHL1, LANCL1, C7orf57, INSM2, IFT56, POLDIP3, PKIB,
DNAAF4, BUD31, FSIP1, PPP2R2D, PPP2R2C, RSPH3, LINGO2, FDX2, LSM11, ZDHHC4, PPP1R37, S1PR1, ARHGAP39, AGBL4, TBC1D14, ATP2B4, DNAI1, DNAI2, CSGALNACT2, NPM2, ENO4, STING1, UNC13A, NPHP4, TMEM116,
SLPI, NPC1, CFAP53, NEK11, CAPSL, HMGN3, QTMAN, ISM1, TSPAN12, BEGAIN, SLC25A42, PDE4DIP, PEX3, HAUS5, SPAG6, CLCN7, CEP97, ASB15, CCNG2, LRIT2, EFEMP2, CYTH2, ZNF677, PLK5, NUP54,
RABL2B, TRIM17, DGCR6, DGCR6L, FRMPD3, CCNJ, VPS4B, CCDC25, MAP1A, SELENBP1, MVB12A, SMCO1, KCNK10, NMRK1, EFCAB7, CFD, RABL2A, C10orf67, TXK, NME5, IPCEF1, LOC101928623, MED28, HPS1, SAMD14,
TSPAN1, CEBPZ, PRR14L, TRAPPC2L, CTDNEP1, ZFAND5, SGMS2, CCDC181, RSPH4A, STRBP, SCP2D1-AS1, CCDC180, C7, EIF2D, UBE3C, MUC5AC, COMMD3-BMI1, SERPINB4, BCAR3, PEDS1, MYCBPAP, HECW2, NAP1L3, RIMBP2, CFAP68,
SART1, C21orf58, FOXN1, DPCD, CPNE6, SMYD4, TRIM46, ZSWIM5, DNAH9, RALGDS, TMPRSS11B, DGKZ, MAGEE1, ARHGAP10, PTGFRN, CIAO2A, NUDC, BCAM, SFRP2, TEX12, TBC1D9, LTN1, TP53I13, TP73, ZP2,
NCSTN, PTAFR, HTR1E, C16orf89, ZNF239, ZNF106, NODAL, ZC2HC1B, PARG, CUTC, TMEM213, HLA-DQA2, TEKTL1, CSPG4, CYREN, TSG101, S100PBP, ADGRB3, RGMA, GPX7, PLEKHG5, GINS4, VWC2, PIK3CD, NCAM2,
BDKRB2, ZW10, ZNF343, LINC01164, PHC1, HCAR3, HCAR2, NCS1, DPH2, EFNA1, TRIAP1, TRIO, CFAP298, NHLH2, IFT54, DRC10, FLG2, NPLOC4, SHISA5, GATA6, MROH9, XPO5, UBE2U, PABPC3, SLITRK5,
LINC02914, SLC12A8, XBP1, CCDC60, EXO5, CPXM2, SUGT1, SFXN5, ZNF485, OTX2, TIMM13, ANO3, NRBP2, VGLL3, RRH, SENP6, OAF, RREB1, SLC35E1, FLACC1, SPIB, SERPINB3, PCBP2, ATP6V0B, ZNF766,
ODF2, CCDC198, ING1, BRINP3, AHCTF1, BAIAP2, ATP5F1D, CX3CL1, ARMC5, EMC1, CCDC142, SH3BP4, LOC401589, MAP3K7CL, ATP11A, WDR24, FOXO1, LINC02694, SOCS1, SPP1, CRCP, PDLIM3, TRIT1, TEP1, SMAP2,
PLD6, SHANK1, BPIFB1, HYAL4, PBDC1, CDH20, EVI2A, DOCK9, CPNE8, PLEKHS1, B2M, GOLGA7, GOLGA7B, KRT34, KRT33B, KRT33A, LOC728763, ACOT9, PLEKHN1, FCRL2, EPHX3, THBS4, ODAD2, HABP4, BSPH1,
LTK, CMTR1, BCKDK, IL5, API5, RNF112, PCSK6, TASOR, SNTA1, ZFYVE27, TDO2, ADAMTS18, IRF2, MMD2, FOXP2, STX19, ZFP57, FMR1, LY6G5C, PPOX, AKAP11, WDR45B, TAFA5, GLB1L, DDX54,
BTN1A1, PKN3, RIMS1, DNAH7, VRK1, LRRC1, STYX, LINC01553, RAB40C, STOML3, MTIF2, WRNIP1, CDC23, SYT2, ERICH3, CLIC4, MARCHF8, BRS3, APOBEC3H, SHISAL2A, LPAR6, GTF3A, DNAJB13, PYROXD2, C5,
FILIP1L, GABRB1, FOXK2, TUBB4B, HSP90AA1, DAW1, GCM2, DIP2C, PAX6, ZBTB21, TM6SF1, SPAG8, PDC, RAB33B, TMEM108, EGFR, NXPE3, C5orf22, STX11, TBC1D20, PLAUR, SLC46A2, MSL3, S100A2, ERICH5,
ZUP1, MBTD1, FAM9A, D2HGDH, WWTR1, CFAP69, GRIPAP1, MMP10, SPATA13, FADD, GPATCH4, SGPP1, STS, OSGEPL1, ENTPD2, COQ6, LYG2, DUSP26, C10orf95, RNASE2, IRF1, GPR155, CC2D2A, GAPVD1, ASPH,
WEE2, KCNS2, FBF1, HPCAL1, NCALD, CRHR2, MPHOSPH10, TMPRSS5, IGFBP7, ZNF92, ZNF680, LY6G6C, NDFIP1, SKA1, AP4B1, EDIL3, SETD5, MEAK7, RBM33, NECAP1, KAT5, TIAM2, NIBAN3, SRSF4, SHROOM2,
GPX4, HNRNPR, PRTG, SGK1, TTC31, CLDND2, SLC28A3, TRIM31, KRTAP22-2, EGLN3, ZNF620, ARHGEF6, SNX24, LOC102724038, LRTM1, SLC17A3, ZC3H6, LOC285095, FSD2, APCDD1, MROH1, NPY4R, ADGRL3, OTOP3, CASP3,
SLC19A3, DNAH6, ZNF695, GORASP1, AKAP19, LARS1, ZNF512B, IFI6, SMPD1, LMNB2, HYDIN, ARL2, ME3, CARF, CFTR, CALCRL, GRSF1, ZFP2, CPNE5, C6orf163, TMEM117, SERPINB8, CYP27A1, SNX18, WFDC3,
TMEM243, MIR3064, SLC27A2, GMPR2, KRT75, KIF6, LRRIQ1, TMPRSS4, NPR2, ALDH9A1, MTMR4, RNF2, CPA5, SGIP1, SLC9A5, IQCK, NACC1, RSRP1, SIX1, SMC4, SSX7, SSX5, SSX3, SSX1, ARHGAP31,
MAGEB10, L1TD1, CFAP96, HMBOX1, NOTO, HDC, SLC6A20, TGFB1I1, FGF10, CTDSPL2, ZNF628, HES3, DENND5A, DLK2, GLYATL2, SHF, SUSD1, METAP1D, SECISBP2, IL13, NAA38, ADGB, DCTN4, MIDEAS, PTF1A,
KLB, SOX2, PTPRQ, RDX, ZNF174, EXOG, SSH1, ARHGEF9, PTPN5, HSPH1, IGF1, SPAG1, SEC22A, RABEPK, GCH1, CBLC, PDILT, EPN3, KRT6C, KRT6A, MRFAP1, ADCY10, CHADL, MIIP, ADAMTS5,
COPS6, ZBTB41, GNA13, CNTLN, CFAP73, SLC25A37, IGBP1, ZNF557, BDKRB1, PRSS55, LYRM4, S100A11, HAAO, SCAPER, KLHL11, LRRC72, EPB41L1, BRINP2, ZNF287, IRAK4, SLA, ZNF217, ARRDC3, PCDH8, KCTD6,
BCL6B, NWD1, LIPH, VPS11, TEX14, SPACA9, NABP2, SRGAP3, DUOXA2, NIT2, PRR12, DCAF8L1, ADGRE1, SERINC3, ZNF740, IGSF9, NFIC, UNC45B, IER3, MAP9, CNST, GSN, PROSER3, MED21, RAB9A,
IL22RA1, PRR11, IRAK3, PXN, SLC25A38, BTBD10, PIK3C2B, SPATA18, BNIP1, PCARE, NTN3, LRAT, RBP7, MUC5B, RUFY3, SLC46A3, SLC22A14, GHITM, TMEM182, GSG1L, CSE1L, LMBR1L, NANOS3, CAV2, DNAJB6,
PLEKHA7, FRMD4B, OTOP2, CAMK1G, ASPM, TRAPPC8, C14orf39, FAM174A, LIN7B, OSBPL3, TIFAB, RETREG3, NTAN1, RHOB, HOXA1, MED26, NRSN2, FCSK, OR51B5, ARHGEF16, FSD1L, GIPC2, GPR183, CBARP, CDNF,
RPAIN, CCDC38, DNAJC1, LRCH3, STAU2, AKAP9, MUC3A, MACIR, SAP18, REST, CALHM2, IL20RA, THRA, PCIF1, CIAO3, COPB1, IGFBP3, SFR1, ZNF77, ZP4, ARMCX6, MEIS1, INSYN2B, TMEM59L, CNPPD1,
RPS6KB2, ADCY1, CCDC82, STN1, AZIN2, TEX15, SMDT1, KIAA0408, RGS5, CLGN, PCDHA4, CEP20, MORC2, OSM, ZFP36, EDDM3B, SMIM7, PRRC2C, RTL8B, RTL8A, RTL8C, RXFP1, DSN1, EXTL1, ZNF286B,
KLHL6, SLITRK6, PPP4C, IRF9, ZMYM2, KRT79, SPTLC3, ZNF410, TMEM248, PSD2, NLRP2, ZNF554, ST6GALNAC1, EMID1, OTUD4, KRT71, MLF1, NPFFR2, PI4K2B, APBA2, EPCIP, FAHD2A, SPATA6L, SPA17, BCL2,
RUNDC3B, CA11, BSPRY, LRRC74A, KLF4, PAPSS1, ANXA2, WDR76, CCDC106, PKN1, FHDC1, TMC4, IFI16, GLRA4, FOXJ2, SRC, PRSS38, CDC42SE1, STRIP2, VAT1, ADCY5, SRPK2, RNFT1, KCTD10, FOXA3,
NALCN, VASH2, CRAMP1, PLAAT3, PLAAT2, ATR, TRMT10B, NEURL1, TMIGD2, ANXA3, LOC102723475, HPS5, RASGEF1A, TIMM9, MT1A, TNK2, GLOD5, CCDC157, PRSS21, DPEP2, SLX4IP, WDR77, PRDX3, PAQR9, TTBK2,
P2RY2, CAND2, ZNF638, MYH15, ADAMTS15, ARMC9, KHK, STEAP2, TSLIG3A, CBFB, OR8D1, DDX19A, PARM1, DCAF13, DLGAP2, KRT17, HMGCL, WDHD1, TBC1D26, ASTE1, ABHD11, CCDC172, ABCA3, CEACAM19, CBR4,
CHIC2, CHIC1, VSTM5, ACKR2, ASB10, SHROOM3, REC8, RNF41, OTUD3, C19orf81, OR2K2, AADAC, C18orf54, TNFRSF8, APOBEC3G, PPIL6, REDIC1, FAM184A, FTMT, TMED10, DHH, KCNK15, HIPK1, CCDC6, CENPT,
SIRT1, SNAI2, CROT, ARMC2, CNR1, SF3B5, DMAP1, NSDHL, CLMP, MDN1, C1RL, LINC01098, CLMN, OR10X1, SLC22A5, COL19A1, IFNA21, IFNA6, IFNA8, IFNA2, IFNA1, IFNA7, IFNA5, IFNA4, IFNA13,
IFNA10, IFNA16, IFNA14, CDK5RAP3, JUP, TTC38, ADH7, PSTK, RASAL2, GNB5, CCDC149, CFAP221, CFB, SACM1L, ZER1, FTH1, MGRN1, GRHPR, CAPN12, ARHGAP32, COPRS, VILL, VPS35, GABRR2, SIM1,
IL25, AP1M1, RBM47, CLK1, RPL19, GPR158, PLXNB1, CGREF1, CD3D, CAPZA2, RRP9, MMP21, CENPE, ARL14, DDX3X, SLC22A16, ELOVL2, NR2C2, ZDHHC18, NXF3, FERD3L, NAA11, IFT46, DDX3Y, TMEM134,
PRICKLE2, STT3B, BAG2, RWDD4, NUFIP1, IFT140, LRRC24, PSMB1, EFCAB14, DNAAF11, GRTP1, SLC7A6OS, REN, DCDC2, PKD1L1, USP28, METTL26, TKT, PTPN7, SYNE2, MCL1, COMMD2, YIPF4, ARL13B, FHIP2A,
ZYG11A, DMP1, CWC15, DNAJC27, PCDHA8, ZNF184, DENND11, ZKSCAN1, ELF2, NLRP11, FBXO8, S100A14, RAD23A, SELENOP, PEX13, NUP214, MAP1B, ZNF142, NOM1, SERPINB5, INPP5A, SCUBE2, GUCA1B, LRRC69, LRRC17,
SMARCAL1, KHDC4, OR51Q1, LMNTD1, NHERF1, GATA2, TMEM260, RNF25, HK1, OARD1, LCN15, FFAR3, CCPG1, UCHL3, RGCC, RAB28, CTPS2, BMX, RPS6KA2, DIS3, HSPA1B, PNPLA5, ALPK2, SP6, TAX1BP1,
CFAP210, CCDC121, SULF2, CMSS1, ZCCHC18, LOC100652824, DNAJC18, SHISA3, TMEM201, RASGEF1B, GPBAR1, RAC1, GSTA5, GSTA1, GSTA2, GSTA3, ACP6, DYRK1B, CEBPG, SLC25A36, ING4, RHOA, C6orf132, GTPBP10, SGCZ,
PRPF38B, SH3GLB2, CRNKL1, MRAP, BHLHE23, FAM161A, XIRP2, GPR160, GPR83, TMX1, DNAH1, RBM7, TIMM10B, RMI2, ANKRD46, SAMD15, ANKRD6, HPRT1, EMCN, LDLRAD3, FAAP100, IL33, DLGAP1, MCM5, HIGD2A,
ICOS, ZNF502, NREP, FAM170B, GNAI2, ZSWIM8, NAALAD2, GRIK1, PILRA, MRO, MAST4, ZNF691, DZIP1L, WFIKKN2, GPR19, SUDS3, FMO1, TRMT1L, TSLIG3B, KRTAP24-1, CCDC171, GBA2, TCIRG1, MROH2A, DCAF12L1,
LYPD5, ASRGL1, TMEM130, INPP1, KIF5C, TUBA1A, HAUS2, KCNAB1, MAN1A2, IFRD2, NPHS1, SELENOH, NHERF2, WFDC2, CCDC70, GRK6, CTTN, GPAT2, LEKR1, PBX1, PRICKLE3, DNAJC19, TRAF3, NBAS, PPIP5K2,
SCGB1D4, MYO3A, RAB11A, NEU4, PCDHA5, CBX8, TOX3, TMEM8B, LIN52, AURKAIP1, KCNK6, YBX1, NPEPPS, MMP26, ABHD5, NLK, RIOK2, ARMCX5, KRT9, BOLA1, WDR83, TAF8, COMMD3, NDE1, KLHL31,
ZNF311, DPYSL4, PXDC1, JSRP1, CNTN2, HCK, FBXO45, OLFML2B, HPR, ASS1, STRN4, PDE8B, TFB2M, LGI2, PDE11A, HIKESHI, ZNF778, OR51M1, B9D1, EFCAB12, WNK4, B4GALNT3, ACSF2, SLC29A2, NMD3,
PRSS33, ZC3H13, PALMD, AREG, NFU1, MICALL1, E2F1, USP48, KRT7, EXOC7, TEKT1, ZNF346, HHIP, MLST8, MARCHF3, LRFN2, RCC1, ZNF777, NDST4, ADAM9, BUB3, RMND1, VTCN1, BAZ2A, TSPAN6,
CCT4, GPX8, KLHL8, KLHL38, ZCCHC14, IFT122, EFHC1, PGBD2, SRD5A3, EIF4H, FUOM, SYNE1, RELL1, PGCKA1, TBK1, FCGR2B, PFDN5, MASP1, NFS1, ZBTB22, HECW1, GEMIN5, PHF1, GRHL2, ATXN2,
CASP5, LMO2, CIBAR2, TACSTD2, SIM2, TNFSF14, DCAF12L2, RAB25, AJUBA, ZNF790, DMRTA2, SMYD5, NEDD4, COX4I2, KCNQ3, LOC100509620, MYO6, FNDC9, CNOT6L, RNASEL, CLIC6, ADORA3, KNTC1, FAM241B, TMEM187,
DUSP22, AGMO, ZNF532, CMPK1, KYAT3, EDNRB, MGAT3, FAM120AOS, POLR3K, FCRL5, FBXL8, ZBTB5, PTPDC1, SUGCT, DHFR, AP2B1, DZIP3, PRR15L, GZMA, MANSC4, OGA, OR1Q1, PLEKHA6, TIFA, ATOSA

Set: nasopharynx
The upper part of the throat behind the nose. An opening on each side of the nasopharynx leads into the ear. (BRENDA Tissue and Enzyme Source Ontology, BTO_0000662)
